# cytoplasmic exosome (RNase complex)

Organism: Gallus gallus
Source: Gene Ontology annotations
Aspect: cellular component
Evidence codes: IBA biological aspect of ancestor; IEA electronic annotation

A ribonuclease complex that has 3-prime to 5-prime processive hydrolytic exoribonuclease activity producing 5-prime-phosphomonoesters. Participates in a multitude of cellular RNA processing and degradation events preventing nuclear export and/or translation of aberrant RNAs. Restricted to processing linear and circular single-stranded RNAs (ssRNA) only. RNAs with complex secondary structures may have to be unwound or pre-processed by co-factors prior to entering the complex, esp if the 3-prime end is structured.

Genes annotated directly (2):
- DIS3L (DIS3 like exosome 3'-5' exoribonuclease): part of, IBA; IEA
- EXOSC3 (exosome component 3): part of, IBA; IEA

Genes annotated directly: part of, IBA (6):
EXOSC6 EXOSC1 DIS3 EXOSC8 EXOSC5 EXOSC2

Identifier: GO:0000177
Synonyms: cytoplasmic exosome (ribonuclease complex); cytoplasmic exosome multienzyme ribonuclease complex; prokaryotic exosome multienzyme ribonuclease complex
Parent terms: is a exosome (RNase complex); part of cytoplasm
